kidney (part 5 of 5)
Rattus norvegicus, TISSUES (Jensen lab), experiments channel; confidence from 1 to 5

1: One of a pair of vertebrate organs situated in the body cavity near the spinal column that excrete waste products of metabolism, in humans are bean-shaped organs about 4 1/2 inches (11 1/2 centimeters) long lying behind the peritoneum in a mass of fatty tissue, and consist chiefly of nephrons by which urine is secreted, collected, and discharged into a main cavity whence it is conveyed by the ureter to the bladder. 2: Any of various excretory organs of invertebrate animals.

Identifier: BTO:0000671
Parent terms: is a excretory gland; is a viscus; part of urinary tract; part of urinary system
Aspect: BrendaTissueOBO

Genes annotated directly: confidence 2, BodyMap; MIT, continued:
Rnf181, Eps8, Ndufv3, Etfb, Cox17, Ctnna1, Ggct, Bloc1s1, Eif3f, Lasp1, Rab29, Mlf2, Serpinc1, Mtch1, Gba3, Stard10, Entpd5, Rps24, Dynll1, Glyctk, Col4a4, Fh, Gatd3a, Cdhr5, Eif3k,
Pfdn5, Ifitm2, Atp6v0e2, Arpc3, Atf4, Atp5mpl, Cops9, Gpi, Bphl, Sat1, Dazap2, Sumo3, Galnt11, Ndufa7, Hist1h2bc, Vapa, Cotl1, Abhd17c, Atp6v0e1, Rab11fip3, Nop10, Prkcsh, Aamp, Ganab, Tex264,
Ergic3, Idh3b, Cldn10, Ube2r2, Jund, Lyz2, Btf3, Samm50, Gstz1, Ifi30, Acss1, Mrpl20, Lman2, Eif3c, Itm2c, Herpud1, Zwint, Smim24, Pkig, Hint2, Rps15a, Vdac3, Clic4, Bri3, Slc17a3,
Thnsl2, Rab2a, Dhrs4, Psenen, Bckdk, Tagln2, Dap, Eif3g, Rpl36al-2, Ubald2, Plscr1, Pbld1, Hnrnpl, Slc31a1, Wfdc2, Csf2rb, Mea1, Caprin1, Pink1, Ost4, Hykk, Glo1, Ndufv1, Rab5c, Arl2bp,
Bcam, Rnaset2, Ybx1, Rpl6, Tomm22, Fahd1, Cct5, Ddx17, S100a6, Mrpl15, Igfbp4, Epn1, Ufc1, Taf3, Iscu, Ethe1, Elovl1, Tmem256, Micos10, Wwc1, Slc7a7, Smagp, Ccnl2, Prr15l, Lonp2,
Shmt2, Tomm7, Psmd3, Slco1a6, Ran, Ppic, Rpl7, Atp5mk-ps2, Ilrun, Adi1, Rogdi, Kl, Hp1bp3, Plpbp, Slc25a39, Immt, Macrod1, Banf1, Esd, Ndufb4, Eif5a, Fam107b, Chchd3, Ddb1, Rps4x-2,
Slc16a4, Tmem213, Phyhd1, Sat2, Hcfc1r1, Adgrg1, Uqcrq, Wdr1, Eif3l, Lap3, Timm13, Pcbp2, Dynll2, Krt7, Hexb, Ndufs3, Ndufa10, Actr3, Fmo3, Rpl34, Cope, Eif1, Hypk, Lamtor5, Arhgdia,
Arpc2, Fmo4, Glb1, Vamp8, Npc2, Erp44, Cisd3, Sec61g, Wwp1, Eps8l2, Tbca, Ndfip1, Afmid, Eif4b, Agmat, Tpmt, Copg1, Eif4a1, Ociad1, Aup1, Rhpn1, Pam16, Mccc2, Aldh9a1, Chmp3,
H3f3b, Coro1b, C13h1orf115, Atox1, Actg1, Akr1c12l1, Pm20d1, Clptm1, Gng12, Kdelr1, Nit1, Coa5, Clint1, Snta1, Mrps25, Tpp1, Sdf4, LOC100359951-2, Ndufs5, Plvap, Cmpk1, Rsrp1, Gsta2, Vdac2, Xpnpep2,
Anxa11, Nipsnap1, Rps28, C18h18orf32, Swi5, Ndufb7, Agtrap, Lamtor2, Brk1, Serpinf1, Dhrs7l1, Timm23, Polr2e, Lonp1, Rtraf, Mrpl54, Ogdh, Capzb, Coq9, Cryl1, Atp6ap2, Sh3bgrl, Slc5a10, Ccni, Hexa,
Rnf5, Atp6v1e1, Atp5mk, Sypl1, Arl6ip1, Atp6v0b, Psmb7, Txndc17

Genes annotated directly: confidence 0, BodyMap (316):
Cimip6 Tpd52l3 Tm4sf19 Dnajb7 Hsd17b6 Tas1r3 Myadml2 Chrna1 Spmip3 Lrrc34 D3ZS15_RAT Lrrn4cl Vsnl1 Prss52 Linc00176 Atp2a1 Sftpa1 Ttyh1 Atp1b4 D3ZXG4_RAT Dnd1 Smco1 Ceacam9 D3Z8W1_RAT F1LWP8_RAT
Uchl3 Fbxl22 Mesp2 Prdm5 Frmpd2 Or1x2c Ca5a Serpind1 E9PTV9_RAT Zfp7 Cldn20 Rn50_13_0558.2 M0R4I5_RAT Xkr4 Miip Vps37c Ankrd61 Mill1 M0RAG8_RAT F1LZY4_RAT Gpr82 Tmem91 Cdh19 Mepce F1LXA2_RAT
Cpa2 Fam32al1 Fbxl2 Tnp1 Col19a1 Aadacl4fm2 Dcp2 Myh1 Myh6 Tet1 Fndc3c1 F1M053_RAT Tmem191c Ccdc175 LOC499565 Avil RT1-M6-2 D4A883_RAT Spaca5 Tex26 D3ZJH5_RAT Tmem178b Serpina3c Smokxl2 Zbtb33
Efcab10 Pif1 Spata46 Svopl Tnfrsf18 C10h17orf107 Kcnk6 Serpine3 ENSRNOP00000067503 Glra4 LOC502176 Slc47a2 Cer1 Inka2 Shd Cd80 Tssk3 Pcdh9 Hist1h4a Trhde D4ABQ2_RAT Prmt6 Gsdma Insyn2a Nufip2-ps1
Rpl26-ps13 Ryr2 Il9r Rps7-ps20 Alkbh6 Nsun4 H3c1 Surf4 Spaca4 Gpr22 Gcm2 Htr2b LOC120096936 Ptx3 Gp1ba Pum3l1 F1LUE9_RAT Mrpl30 Acod1 Cmtm2a Itprip Usp29 Samd14 LOC498231 Lrrc14b
Rplp1l3 F1LZG0_RAT LOC102547344 Dusp11 Degs1l1 Zfp605 Rpusd2 F1LSY9_RAT Fmo6 Ube2d2b Gpat2 Zfp791 F1M7A9_RAT Or14c39 LOC100363112 M0RDE0_RAT Milr1 Lctl Snurf-ps2 Tex47 D3ZSR8_RAT Phf8l Ubald1 Polr2i Thpo-2
M0R581_RAT Dppa3 Slc6a15 F1M1V3_RAT Ms4a4c Frey1 C4h12orf71 Necab1 Scn7a Spmip1 Idi2-ps1 Rbm12 Kctd4 Pcdhgb1 Tmem269 Adgb Gstp3 F1M024_RAT Pcsk1n Wee2 Mip D4ADP8_RAT D3ZNA3_RAT Brd2 Pcdhga5
D3ZV29_RAT Adam1b Pcdhga9 LOC317588 M0RD43_RAT Cyp11a1 D3ZHE6_RAT Leap2 Defb12 Ttn Actn3 C19h19orf67 Gspt1 Grin3b F1LXA1_RAT F2rl2 Cnih2 M0R8M4_RAT Smim18 Gpr21 Mab21l2 Inca1 F1M2Q3_RAT F1LU03_RAT Prss48
Gpr17 Rpl23al4 Tspan4 Slc7a10 Treml4 Ppcdc-2 D3ZD15_RAT Gcnt7 ENSRNOP00000056277 Cd99l4 Pcdhga3 rCG_63658 F2rl3 Rnf225 Haus1 E9PSU5_RAT Piwil1 P2rx5 D4A0J6_RAT Trpv3 Vom2r52l1 Ankrd23 Zfp709l1 F1M1J6_RAT Dcdc2b
D3Z874_RAT Abcd2 Chd5 Nsun7 Ckm Cplx3 Znf442-2 SH_RAT Setl2 Cfap157 Spag11b F1M6N1_RAT ENSRNOP00000058750 D3ZV53_RAT Spmip2 Da2-19 Zfp14 Actl7a F1M861_RAT Dear F1M172_RAT Prcd Tmprss11e C4h12orf60 M0R9Y9_RAT
Drc12 Rxfp1 Clec2d2l3 D4A201_RAT Slc26a9 Tex56p Krt222 Cela2a Sgo1 C1ql3 Rpl19l4 Bpifc Pvalb Fgf22 D4A829_RAT Ssx1 D3ZNN4_RAT Mab21l1 LOC100363289 1700123L14Rik Psma8 LOC100910497 Slfnl1 LOC100362040 Rsl1d1
Ctcfl1 F1M1L3_RAT Vcf2 Tex12 Omg Zfp420 Exd1 H2bc1 Rsph14 H2ac1 D3ZLG3_RAT Usp50 Asb16 Tmem190 ENSRNOP00000066610 Slco1b2 D4A422_RAT Spmip8 Ratnp-3b M0RBH3_RAT Ecm2 LOC499573 Tulp2 Cep295nl D3ZD02_RAT
Ifitm5 Nhp2 Pfn2 Slc35g3 Ankrd63 Cldn22 Nmrk2 Tnfrsf17 Trim31 Pdzd9 Slc5a5 Arhgef39 LOC103695172 F7F730_RAT Ncr3 Mamdc4

Genes annotated directly: confidence 2, Array; MIT | confidence 1, BodyMap (11):
- Stmn1 (stathmin 1)
- Snf8 (SNF8 subunit of ESCRT-II)
- Rbpms (RNA binding protein, mRNA processing factor)
- Gpx4 (glutathione peroxidase 4)
- Cdc37 (cell division cycle 37, HSP90 cochaperone)
- Csnk2b (casein kinase 2 beta)
- Cuta (cutA divalent cation tolerance homolog)
- Snrpd3 (small nuclear ribonucleoprotein D3 polypeptide)
- Fkbp2 (FKBP prolyl isomerase 2)
- Rab11b (RAB11B, member RAS oncogene family)
- Slc25a1 (solute carrier family 25 member 1)

Genes annotated directly: confidence 3, BodyMap | confidence 2, MIT (86):
Aass, Acmsd, Aco2, Acsm1, Acy3, Aif1l, Akr1c1, Aldh8a1, Aspa, Atp5mc3, Atp5mf, Atp5mg, Atp6v0a4, Atp6v0d1, Bhmt2, Ca12, Cd164, Cfl1, Cisd1, Cmbl, Cndp2, Cox7a2, Cox7c, Cryz, Ctsa,
Cycs, Dcxr, Ddx5, Dstn, Eci2, Fam151a, Fau, Folr1, Gcdh, Gcsh, Ghitm, Glyat, Gstt3, Hadh, Hgd, Hint1, Hspa8, Igfbp7, Ivns1abp, Lactb2, Lgmn, Mgam, Miox, Mpc2, Msra,
Mt1a, Naprt, Napsa, Ndrg1, Ndufs2, Nherf1, Nit2, Oxct1, Pgpep1, Phyh, Prdx5, Rpl21, Rplp1, Rps12, Rps14, Rps17, Rps27, Rps29, Scpep1, Sdhb, Sdhc, Sdhd, Serf2, Skp1, Slc22a8,
Slc7a12l1, Spink1, Sptbn1, Suclg2, Timp3, Tmlhe, Txn1, Ube2d3, Uqcr11, Uqcrc1, Uqcrh

Genes annotated directly: confidence 3, Array | confidence 2, BodyMap; MIT (39):
Aldh7a1, Alpl, Atp5pf, Atp6v0c, Cd24, Cryab, Ctdsp1, Cyp2d2, Cyp4a8, Gde1, Gsto1, Hnrnpa2b1, Id2, Mdh2, Myl12a, Ndufb11, Odc1, Park7, Pgam1, Psat1, Psmb4, Psmb5, Qdpr, Rpl11, Rpl17-2,
Rpl26, Rpl27a, Rpl29, Rpl37l1, Rpl9, Rps13, Rps16, Rps18, Rps2, Rps23, Rps3a, Slc22a1, Sparc, Suclg1

Genes annotated directly: confidence 0, Array; BodyMap; 1 more (88):
Arhgef4, Gja5, Krt10, Kcnj14, Olr59, Fas, Camkk1, Bend3, Cacna2d1, Map4k1, Padi2, P2ry12, Prune2, Cxcr4, Col8a1, Gpr176, Kif3c, Slc28a2, Cd247, Cd38, Ptpre, Adra2a, Cyp26b1, Rab38, Scg5,
Lrfn4, Pygm, Hk2, Gfra2, Chrm3, Scn8a, Tbxas1, Nat2, Nsg1, Ambp, Ptgfr, Myc, Il1b, Rgs14, Ripk3, Limk1, Slc7a1, Dclk1, Arhgap25, Slc6a9, Col11a1, Cit, Dlg4, S100b, Lum,
Sack1f, Fabp1, Opcml, Fgb, Nos1, Inf2, Jag2, Lama3, Cadps, Cacnb2, Rnf157, Rasgrp1, Cacna1c, Adgrl3, Syt3, Paqr3, Il6r, Rgs4, P2rx3, Plp1, Shc2, Fgg, Lsamp, Hfe, Phkg1,
Rabif, Rom1, Nol3, Glp1r, Cd55, Cyp1b1, Mmrn1, Ptgs2, Ackr5, Tnni3, Pln, Dlg2, Zfp423

Genes annotated directly: confidence 1, MIT (86):
A0A0G2K2F9_RAT, Acd, Adgrv1, Agbl4, Bfsp2, Brms1l, Camk2n2, Ccdc107, Cfb, Chchd4-ps1, Cldn5, Cox11, Crabp1, Cyp8b1, D3Z908_RAT, D3ZHP8_RAT, D3ZVY0_RAT, D3ZZ95_RAT, D4A1Q0_RAT, D4A1Z2_RAT, D4A269_RAT, D4AAL7_RAT, Defb42, Elf5, ENSRNOP00000041638,
F1M6C2_RAT, F1M6G3_RAT, Fxyd3, Gng5-ps3, Kif5c, Krt15, Lcn2, Lgals5, LOC100359916, LOC100362384, LOC100365839, Lypd2, M0R660_RAT, Moap1, Mpped1, Msto1, Mt2-ps1, Ndufb4l4, Ndufv3-ps1, Nol12, Nxph4, Palm3, Pla2g2a, Pla2g7, Ppp1r13l,
Preb, Prrt1, Pttg1, Rell2, Rnase4, Rnf11, Robo3, Rpl36l2, Rps17l3, Rps19l4, Rps8-ps17, RT1-CE1, RT1-N2, Sap18-ps1, Scgb1c1, Septin5, Serpinb12, Sfn, Slc33a2, Slc49a3, Snca, Snrpgl1, Stk32c, Taf9, Tcerg1l,
Tcf7l1, Thoc6, Timm8a2, Ube2c, Upk2, Urah, Wfdc21, Wnt5b, Zdhhc12, Zfp385a, Zfp579

Genes annotated directly: confidence 1, BodyMap | confidence 2, MIT (22):
Gadd45g, Rpl28, Aspdh, Agpat1, Wbp2, Rnasek, S100a11, Gsta5, Get3, Clk2, Pnkd, Fus, Sh3bgrl3, Timm8b, Cops6, Gnas-2, Rdh16, Anp32b, Ly6e, Ahcyl1, Palm, RT1-A

Genes annotated directly: confidence 1, Array | confidence 0, BodyMap (10):
Lep, Tgm4, Ghrh, Sult2a1, Faah, Nefh, Svop, Ahsg, Cox6a2, Nlrp6

Genes annotated directly: confidence 1, Array; MIT | confidence 0, BodyMap (28):
Adissp Bmp3 Bmyc C7h22orf23 Dbn1 Dlgap4 Dnajb5 Eln Fntb Gabbr1 Gse1 Klf4 Lemd2 Mphosph8 Ncam1 Nos3 Nrg1 Pgap2 Plagl1 Ppard Ppp2r2b Rpp21 Srd5a1 Tnk2 Tshr
Tubb2b Unc119 Wiz

Genes annotated directly: confidence 1, BodyMap | confidence 0, MIT (426):
Casp12, Nek1, Il12rb2, Serpina3l, Taf5l1, H2ac20, Eri2, Akr1c8, Kbtbd3, Ybey, Zfp462, Myo3b, Ppp1r9a, Dock2, Nnat, Urb1, Dpm3, Ttll5, Nuak1, Dock4, M0R6I1_RAT, Stc2, Hdac6, Psd4, Zbtb40,
Mtrfr, Atr, Ifit3, Abca1, Zfp280c, Pak2, Hacd4, Abl2, Armc3, Rttn, Rapgef4, Pappa, Golm2, Slc10a1, Zfp113, Ino80d, Pkml1, Prox1, Arid4b, Ormdl1, Elmod2, Dclre1c, Retreg1, Bbof1, Ythdc2,
Dnal1, Ncapd3, Mbip, Alms1, Ric3, Zfp189, Zfp952, Tlr4, Prickle2, Jade3, Marcksl1, Setdb2, Ldlrad1, Zbtb46, Zfp518a, Btn2a2, Mroh2a, Zfp53, Dzank1, Zbtb24, Itga4, Dhx58, Slf1, Trdmt1, Vwa7,
Atm, H4f3, Zfp407, Stk35, Slc25a21, Tmem67, Haus3, D4A7L5_RAT, Ston1, Zfp873, F8, Gprin3, Psd3, Efcab5, Rex2l3, Fan1, Crtc3, Star, Ezh2, Plce1, Tex10, Kiaa1328, Zfp560, Zcchc4, Zfp51l1,
Dhdh, Gpr39, LOC102555377, Zfp870, Tenm3, Rasal2, Asap3, Bbs12, F1LTD4_RAT, Slc25a2, Dtx3l, Camkk2, Cd14, Qki, Gins2, Kcnip1, Tm6sf1, Angptl7, LOC684762-5, F1M5G7_RAT, Rhd, Etaa1, Cep85l, Cep112, Arhgef26,
Zfp606, Ttbk2, Rpgr, Ddit4l, Lama1, Frem2, Tnfrsf1b, Card6, Tmem253, Dock11, Plekhm3, Pik3cd, Zfp507, Aurkb, Rn50_10_0702.4, Mettl15, Klkb1, M0RCJ6_RAT, Abhd18, Eno3, F1LT46_RAT, Cbl, RGD1559600, Tirap, Zfp182,
Arhgap28, Lcorl, Pde1c, Rnf169, Msantd7, Zfp273l-ps1, Adgre1, M0R829_RAT, Flrt3, Apaf1, Trappc2b, F1LTS8_RAT, Tprkb-2, Papln, Scai, Rskr, Wdr44, M0RAW9_RAT, Adam4, Zfp455l1, Rpl17-ps16, Cdkl5, Sp100, Itga8, Phf6,
Ddb2, Mbd5, Gan, Pot1b, F1M556_RAT, Apobec1, Stk32a, Spaca6, Taf5, Zfp949, Msmp, Gucy1a2, Vma21, Sec14l2, Lrrc66, Zfp324, Zfp136, Gcfc2, Zscan20, Klhl15, Mapda, Zfp398, Cyb5r2, Cfap69, Cdv3l1,
Hacd1, Stard9, Zdhhc15, Mnmip1, Aste1, Aox2, Dhodh, Chrna2, Map3k2, Kiaa0586, Mrgprb2, Il13ra1, Gbp7, Zfp26, Caprin2, Rtp4, Cep295, Qtgal, Adat1, Mindy4, Adamts9, Fzd3, Zfp608, Csnk1g1, Zfp719,
M0RDV6_RAT, Dtwd1, Zfp516, Slc38a9, Hoxd4, Naa16, RGD1559575, Nynrin, Dennd4a, Nr6a1, Pex12, Crybg3, Gabpb1, Nme5, Igip, Acot11, Matn1, Pstk, Sinhcaf, Ikbke, Casp8ap2, Bclaf3, Kiaa1549, Rps6ka5, LOC108349606,
Pih1d2, Zc3h6, Cplane1, Senp1, Hlcs, Ago3, Eml5, Spice1, Ccne2, Lilrb3, Zfp120, Sun3, Brwd3, Ska3, Iqcb1, Hrct1, Agbl3, Zfp866, Pdgfd, Efcab7, Spta1, Zfp472, Kcnj2, Klhl28, Peak1,
Lnpk, Mettl8, Fdxacb1, Fam3d, Ccdc57, Zfp664, Gpc6, M0R6V5_RAT, Invs, Rnf213, Apol11a, Znf780b, Zfp770, Cst7, Ifi44l, Fam199x, Col17a1, Ccdc39, Lrig2, Zfp397, Chic1, Gpr183, Sectm1a, Sytl3, Evi2a,
Zfp729, Cpap, Ankrd26, Zfp708, Pde5a, Kpna5, Cep162, Map3k8, Atg16l2, Adam22, Dcun1d3, Cdc25c, Ccdc138, Arsg, Mrpl36, Aox1, Lilrb4, Simc1, Zfp950, C9orf72, Usp31, Zbtb26, Nlrp1a, 2610008E11Rikl, Slc25a51,
Greb1l, Lilra5, Lrrc31, Cnbd2, D4ACK9_RAT, Grap, LOC501038, Gng3, Il31ra, Inpp5b, Macroh2a2, Odf2l, Arrdc4, Gpld1, Prss35, Sfxn4, Dync2h1, Prex2, Sult1c2-2, Cfap141, D3Z940_RAT, Masp2, Zfp77, Pcdhb10, Rpgrip1l,
D3ZXG1_RAT, Irs1, Zfp236, Dock3, Zfp35, Zfp322a, Niban1, Abl1, Slc38a6, Pms1, Ly6cl1, Mmp24, Ocrl, Cnr1, Prkdc, Zfp819, Igsf9b, Inpp4b, Alkbh8, Meis1, Haus5, Pou2f1, Csgalnact1, Cd28, Map3k15,
Zfp418, Ubxn7, Zbtb37, Zfp748, Irgm, Zfp874b, H3c1-2, Purg, Zfp52, Atp10d, Ccdc62, D3ZE74_RAT, Adcy5, 2010315B03Rikl, Eif2ak4, Ddx31, Atp8b5, Slc35d4, Aurka, Tbc1d32, Utp20, Ccdc30, Mfn2, Gna14, P2rx7,
Hspa12b, Ccp110, Zfp329, Cntrl, Tecpr2, Trpv5, D3Z7Y4_RAT, Ankrd39, Arhgap15, Zfp563, Nt5dc3, Ints6l, Cecr2, Adamts16, Filip1l, Zfp169, Mcc, Tmem14a-2, Pgap1, Rem1, Gpr18, LOC679894, Zfp3, Rab39a, Ifih1,
Zbtb34

Genes annotated directly: confidence 0, Array (250):
A0A0G2K8X5_RAT, A2m, Abcc1, Adcyap1, Afp, Agtr2, Aifm2, Akp3, Alpi, Amelx, Ampd1, Ankrd24, Asic1, Asic2, Asmt, Atp2b3, Atp4a, Avp, Avpr2, B3glct, Bmp7, Bmpr1a, Bpifa2, Calca, Camk2b,
Camkv, Capn3, Capn8, Casp6, Cav3, Cblif, Cckbr, Ccl11, Ccnb1, Cd5, Cdh17, Cdh8, Celsr3, Cgm4, Chga, Chrm1, Chrm2, Chrm4, Chrm5, Chrnb4, Cma1, Cnga1, Cnga3, Cntn4, Cpg1,
Cps1, Crhbp, Crhr1, Csap1, Csn3, Cst8, Ctnnd2, Cyp17a1, Cyp1a2, Cyp2b3, Cyp2c13, Cyp2g1, Cyp7a1, Dspp, Dync1i1, Egr4, Eno2, Exoc7, F1LW26_RAT, Fcer1a, Fdxr, Frmd5, Fshr, Fut1, Fut2,
Gabra2, Gabra4, Gabra5, Gabrb2, Gabre, Gdi1, Ghsr, Gip, Gnrhr, Grin2a, Grin3a, Grm1, Grm7, Grpca, Gstm3-2, Gzmbl2, Hal, Hand2, Hbe2, Hbg1, Homer2, Hpca, Hpcal4, Hspa13, Hspa1b,
Htr2c, Htr4, Htr7, Igll1, Il10, Il1a, Il3, Il4, Il6, Ina, Inhba, Insrr, Isl1, Itpka, Jak2, Kat5, Kbtbd12, Kcna2, Kcna4, Kcnc1, Kcnc2, Kcnj6, Kcnq3, L1cam, Lbr,
Ldb3, Lenep, Lhb, Lipc, LOC100909593, Lta, M0RCC9_RAT, Maco1, Maz, Mdfic, Met, Mmp11, Mobp, Ms4a2, Muc2, Mybph, Myh7, Myh9, Myl7, Myt1l, Nfasc, Nos2, Nppc, Npy, Nr4a3,
Nrcam, Nrxn3, Nsdhl, Olr1, Oprm1, Or4c52, Osbpl2, Oxr1, P22k15, Pak3, Pax4, Pbsn, Pcsk2, Pdzd4, Pelo, Pip, Pla2g5, Pon1, Ppp1r10, Ppp1r9b, Ppp2r2c, Prl, Prl8a4, Prl8a7, Prpmp5,
Psmd10, Psme4, Ptpn21, Ptprz1, Purb, Rab3c, Rapgef3, Reg1a, Ret, Rgs8, Rhoxf5, Rims1, Rnase3, Rragb, Rsph1, Scaf1, Scg2, Scgb1d2, Scgb1d4, Scgb2a1, Scn4a, Scn9a, Sdc1, Semg1, Serpina4,
Serpinb3a, Serpini2, Shank1, Si, Slc14a2, Slc1a2, Slc1a6, Slc22a3, Slc24a2, Slc6a3, Slc6a5, Slc7a3, Smad4, Smcp, Sncb, Spam1, Spock2, Sptbn2, Sst, Stmn4, Sycn, Syn2, Syp, Syt4, Tac1,
Tacr3, Taf9b, Tcf12, Tg, Tmem101, Tnc, Tnr, Top2a, Tpo, Trh, Trip10, Trpc1, Tubb5, Tulp1, Ucp3, Uox, Vcsa2, Vipr1, Vom1r97, Vom2r53, Vom2r75, Wbp11-2, Wdpcp, Zfp280d, Zswim8

Genes annotated directly: confidence 0, Array; MIT | confidence 1, BodyMap (25):
Acvr1c Adarb1 Alx1 Bcl2l11 Cd86 Cxcl13 Cyp7b1 Dgkh Dzip3 Grik2 Hsd17b1 Igsf6 Il18 Il1r1 Kcnj13 Lepr Lypd8l1 Mllt3 Myl11 Nexn Pcsk5 Rasl11a Rictor Slc9a2 Sp4

Genes annotated directly: confidence 2, Array (45):
Zfp706, Igfbp3, Pomp, Mif, Smarcb1, Slc12a3, Slc5a6, Psma7, Cited2, Tuba1a, Prodh2, Echs1, Csde1, Ssr4, Mrfap1, Ywhaq, Copb2, Idh3g, Ndufa3, Zfp36l1, Mogs, Ak3, Atp6ap1, Mrps6, Mtch2,
Ptms, Nptx2, Drd3, Ndufa9, Errfi1, LOC100910178, Huwe1, Tle5, Aqp2, Ywhah, Tmbim6, Rack1-2, Amfr, Slc6a8, Ube2b, Gstt2, Bgn, Prlr, Kcnj1, Psmb3

Genes annotated directly: confidence 3, Array; BodyMap; 1 more (24):
Aadat, Actb, Akr1a1, Aldob, Atp1a1, Atp1b1, Atp5f1a, Atp5f1b, Atp5f1e, Cox6a1, Cox8a, Ctsb, Eef1a1, Fxyd2, Glul, Hao2, mt-Nd1, mt-Nd2, Rida, Slc34a1, Slc3a1, Sod1, Tff3, Umod

Genes annotated directly: confidence 0, Array; BodyMap | confidence 1, MIT (45):
Mbtps2 Acp3 Cabp1 Atp2a3 Cxcl14 Kcne1 Slc9a1 Syk Srd5a3 Ralgds Uchl1 Rgs19 Bcl2 Lpar1 Asb9 Rasl11b Casz1 Plcb4 Slc14a1 Clba1 Wt1 Mcm6 Fen1 Nr4a1 Ifitm10
Nos1ap Gng7 Olfm1 Cpz Arl10 Nr0b2 Rtn1 Bmp6 B4galnt1 Slc7a5 Cdc25b Pitx2 Tmem255b Ugcg Lmnb1 Lyve1 Eef2k Zmat3 Apoh Wfdc1

Genes annotated directly: confidence 0, Array | confidence 2, BodyMap; MIT (15):
Actr2 Camk2n1 Chdh Cs Dbp Gna12 Klk1 Msn Ndufs1 Pacsin2 Paqr7 Pccb Septin4 Slc16a12 Tns1

Genes annotated directly: confidence 0, Array | confidence 1, BodyMap (6):
- Akr1d1 (aldo-keto reductase family 1, member D1)
- F1LVL9_RAT
- Grifin (galectin-related inter-fiber protein)
- Hsd3b5 (hydroxy-delta-5-steroid dehydrogenase, 3 beta- and steroid delta-isomerase 5)
- Spink3
- Sycp3 (synaptonemal complex protein 3)

Genes annotated directly: confidence 0, Array; MIT (57):
- Kcnj11 (potassium inwardly-rectifying channel, subfamily J, member 11)
- Pcp4 (Purkinje cell protein 4)
- Bmp2 (bone morphogenetic protein 2)
- Trib3 (tribbles pseudokinase 3)
- Kcnma1 (potassium calcium-activated channel subfamily M alpha 1)
- Abcc8 (ATP binding cassette subfamily C member 8)
- Kcnh2 (potassium voltage-gated channel subfamily H member 2)
- Nptx1 (neuronal pentraxin 1)
- Gabra1 (gamma-aminobutyric acid type A receptor subunit alpha 1)
- Kcnj3 (potassium inwardly-rectifying channel, subfamily J, member 3)
- Sell (selectin L)
- Slit1 (slit guidance ligand 1)
- Chrna4 (cholinergic receptor nicotinic alpha 4 subunit)
- Gnaz (G protein subunit alpha z)
- Adcy2 (adenylate cyclase 2)
- Gnao1 (G protein subunit alpha o1)
- Cckar (cholecystokinin A receptor)
- Padi4 (peptidyl arginine deiminase 4)
- Otc (ornithine transcarbamylase)
- Gpc2 (glypican 2)
- Itgb7 (integrin subunit beta 7)
- Grik4 (glutamate ionotropic receptor kainate type subunit 4)
- Ndn (necdin, MAGE family member)
- Camk4 (calcium/calmodulin-dependent protein kinase IV)
- Gch1 (GTP cyclohydrolase 1)
- Cd79b (CD79b molecule)
- Kcnj4 (potassium inwardly-rectifying channel, subfamily J, member 4)
- C8b (complement C8 beta chain)
- Gabbr2 (gamma-aminobutyric acid type B receptor subunit 2)
- Arpp21 (cAMP regulated phosphoprotein 21)
- Cd3g (CD3 gamma subunit of T-cell receptor complex)
- Klk1c12 (kallikrein 1-related peptidase C12)
- Begain (brain-enriched guanylate kinase-associated)
- Atp2b2 (ATPase plasma membrane Ca2+ transporting 2)
- Htr2a (5-hydroxytryptamine receptor 2A)
- Nr4a2 (nuclear receptor subfamily 4, group A, member 2)
- Slc10a2 (solute carrier family 10 member 2)
- Stx1a (syntaxin 1A)
- Cntfr (ciliary neurotrophic factor receptor)
- Penk (proenkephalin)
- Cspg5 (chondroitin sulfate proteoglycan 5)
- Fmod (fibromodulin)
- C4bpb (complement component 4 binding protein, beta)
- Bub1b (BUB1 mitotic checkpoint serine/threonine kinase B)
- Pgr (progesterone receptor)
- Cd52 (CD52 molecule)
- Wipf3 (WAS/WASL interacting protein family, member 3)
- Nog (noggin)
- Adcyap1r1 (ADCYAP receptor type I)
- Kcnk3 (potassium two pore domain channel subfamily K member 3)
- Gpr15lg (G protein-coupled receptor 15 ligand)
- Kcnn2 (potassium calcium-activated channel subfamily N member 2)
- Aldoc (aldolase, fructose-bisphosphate C)
- Klrb1a (killer cell lectin like receptor subfamily B member 1A)
- Ngfr (nerve growth factor receptor)
- Kcnmb1 (potassium calcium-activated channel subfamily M regulatory beta subunit 1)
- Kcnab2 (potassium voltage-gated channel subfamily A regulatory beta subunit 2)

Genes annotated directly: confidence 1, Array (133):
- Pafah1b2 (platelet-activating factor acetylhydrolase 1b, catalytic subunit 2)
- Wdfy3 (WD repeat and FYVE domain containing 3)
- Exoc2 (exocyst complex component 2)
- Ppp2ca (protein phosphatase 2 catalytic subunit alpha)
- Mcrs1 (microspherule protein 1)
- Nalcn (sodium leak channel, non-selective)
- Cyp2c11 (cytochrome P450, subfamily 2, polypeptide 11)
- Lin7a (lin-7 cell polarity scaffold A)
- Adap1 (ArfGAP with dual PH domains 1)
- Iqsec1 (IQ motif and Sec7 domain ArfGEF 1)
- Gabrg2 (gamma-aminobutyric acid type A receptor subunit gamma 2)
- Pcca (propionyl-CoA carboxylase subunit alpha)
- Fosl2 (FOS like 2, AP-1 transcription factor subunit)
- Spon1 (spondin 1)
- Abracl (ABRA C-terminal like)
- Mapk3 (mitogen activated protein kinase 3)
- Fabp6 (fatty acid binding protein 6)
- Cdh22 (cadherin 22)
- Capza2 (capping actin protein of muscle Z-line subunit alpha 2)
- Lss (lanosterol synthase)
- Grin1 (glutamate ionotropic receptor NMDA type subunit 1)
- Tagln3 (transgelin 3)
- ENSRNOP00000051312
- Nek9 (NIMA-related kinase 9)
- Htr3a (5-hydroxytryptamine receptor 3A)
- Tep1 (telomerase associated protein 1)
- Myadm (myeloid-associated differentiation marker)
- Arf1 (ARF GTPase 1)
- Il13 (interleukin 13)
- Gfap (glial fibrillary acidic protein)
- Il12b (interleukin 12B)
- Gpc3 (glypican 3)
- Clcnka (chloride voltage-gated channel Ka)
- Tcf3 (transcription factor 3)
- Bpifa2f (BPI fold containing family A, member 2F)
- Myo1e (myosin IE)
- Ins2 (insulin 2)
- Pfkm (phosphofructokinase, muscle)
- Slc30a2 (solute carrier family 30 member 2)
- Dpf1 (double PHD fingers 1)
- Glra1 (glycine receptor, alpha 1)
- Cngb1 (cyclic nucleotide gated channel subunit beta 1)
- Myh3 (myosin heavy chain 3)
- Dkc1 (dyskerin pseudouridine synthase 1)
- Ahnak (AHNAK nucleoprotein)
- Cpsf3 (cleavage and polyadenylation specific factor 3)
- Cebpb (CCAAT/enhancer binding protein beta)
- Sfpq (splicing factor proline and glutamine rich)
- Eif2s3 (eukaryotic translation initiation factor 2 subunit gamma)
- Cplx1 (complexin 1)
- Or10al7 (olfactory receptor family 10 subfamily AL member 7)
- Pi4ka (phosphatidylinositol 4-kinase alpha)
- Copb1 (coat protein complex I subunit beta 1)
- LOC103690022
- Snrpn (small nuclear ribonucleoprotein polypeptide N)
- Col12a1 (collagen type XII alpha 1 chain)
- Ccnd2 (cyclin D2)
- Myh11 (myosin heavy chain 11)
- Selenow-2
- Agxt (alanine--glyoxylate aminotransferase)
- Gls (glutaminase)
- Col1a2 (collagen type I alpha 2 chain)
- Gria2 (glutamate ionotropic receptor AMPA type subunit 2)
- Alas1 (5'-aminolevulinate synthase 1)
- Rprd2 (regulation of nuclear pre-mRNA domain containing 2)
- Chchd6 (coiled-coil-helix-coiled-coil-helix domain containing 6)
- Mapk8ip1 (mitogen-activated protein kinase 8 interacting protein 1)
- Cdc34 (cell division cycle 34, ubiquitin conjugating enzyme)
- Eif4e (eukaryotic translation initiation factor 4E)
- Gabrd (gamma-aminobutyric acid type A receptor subunit delta)
- Kcna5 (potassium voltage-gated channel subfamily A member 5)
- Mtfr2 (mitochondrial fission regulator 2)
- Mylk2 (myosin light chain kinase 2)
- Scamp1 (secretory carrier membrane protein 1)
- Trhr (thyrotropin releasing hormone receptor)
- Ugt2b (UDP glycosyltransferase 2 family, polypeptide B)
- Mcpt1l1 (mast cell protease 1-like 1)
- G6pd (glucose-6-phosphate dehydrogenase)
- Neurod1 (neuronal differentiation 1)
- Gria4 (glutamate ionotropic receptor AMPA type subunit 4)
- Snap25 (synaptosome associated protein 25)
- Pdyn (prodynorphin)
- Elavl4 (ELAV like RNA binding protein 4)
- Zfp106 (zinc finger protein 106)
- Socs7 (suppressor of cytokine signaling 7)
- Tyro3 (TYRO3 protein tyrosine kinase)
- Ank3 (ankyrin 3)
- Vps33a (VPS33A core subunit of CORVET and HOPS complexes)
- Cnksr2 (connector enhancer of kinase suppressor of Ras 2)
- Crygd (crystallin, gamma D)
- Zfp36 (zinc finger protein 36)
- Bdnf (brain-derived neurotrophic factor)
- Sftpb (surfactant protein B)
- Igfbp1 (insulin-like growth factor binding protein 1)
- Mrpl50 (mitochondrial ribosomal protein L50)
- F10 (coagulation factor X)
- Renbp (renin binding protein)
- Magt1 (magnesium transporter 1)
- Tpbpa (trophoblast specific protein alpha)
- Itga1 (integrin subunit alpha 1)
- Rph3al (rabphilin 3A-like (without C2 domains))
- Rab11fip5 (RAB11 family interacting protein 5)
- Zfp697 (zinc finger protein 697)
- Gsta3 (glutathione S-transferase alpha 3)
- St6galnac3 (ST6 N-acetylgalactosaminide alpha-2,6-sialyltransferase 3)
- Nedd4 (NEDD4 E3 ubiquitin protein ligase)
- Kcna1 (potassium voltage-gated channel subfamily A member 1)
- Plcg1 (phospholipase C, gamma 1)
- Git1 (GIT ArfGAP 1)
- Grip2 (glutamate receptor interacting protein 2)
- Arg2 (arginase 2)
- Zfp622 (zinc finger protein 622)
- LOC100360507
- Ly6c (Ly6-C antigen)
- LOC103689933
- Kcnh3 (potassium voltage-gated channel subfamily H member 3)
- Mag (myelin-associated glycoprotein)
- Gria1 (glutamate ionotropic receptor AMPA type subunit 1)
- Mapk8ip2 (mitogen-activated protein kinase 8 interacting protein 2)
- Grin2c (glutamate ionotropic receptor NMDA type subunit 2C)
- Ap2b1 (adaptor related protein complex 2 subunit beta 1)
- Adam17 (ADAM metallopeptidase domain 17)
- Emd (emerin)
- Emb (embigin)
- Pnlip (pancreatic lipase)
- Snn (stannin)
- Pnck (pregnancy up-regulated nonubiquitous CaM kinase)
- Adcy6 (adenylate cyclase 6)
- Paip1 (poly(A) binding protein interacting protein 1)
- Samd1 (sterile alpha motif domain containing 1)
- Cacna1a (calcium voltage-gated channel subunit alpha1 A)
- Itpr3 (inositol 1,4,5-trisphosphate receptor, type 3)
- Nudc (nuclear distribution C, dynein complex regulator)

Genes annotated directly: confidence 1, Array | confidence 0, MIT (22):
Kcnd3 Hist1h2af Flnc Cox4i2 Gpr161 Map1a Speg Fcgr2a Lhcgr Art2b Dlgap1 Map6 Chst10 Atp1a3 Fam111a Rab3b Syt5 Pfkfb1 F1M7Z6_RAT Igf2 Sema6b P2rx2

Genes annotated directly: confidence 2, BodyMap | confidence 0, MIT (15):
Hist2h4a-2, LOC108351137, Uevld, LOC100361180, Ptp4a1, Ms4a6bl1, H4c14, M6pr, Q6TXI4_RAT, Nbeal1, Syce2, Grcc10, H3f3c, Sdr9c7, H1f4

Genes annotated directly: confidence 0, Array; BodyMap (9):
- Arr3 (arrestin 3)
- Atp12a (ATPase H+/K+ transporting non-gastric alpha2 subunit)
- Cryba1 (crystallin, beta A1)
- Cyp2c6 (cytochrome P450, family 2, subfamily C, polypeptide 6)
- Myl1 (myosin, light chain 1)
- Myl2 (myosin light chain 2)
- Nppa (natriuretic peptide A)
- Scn3a (sodium voltage-gated channel alpha subunit 3)
- Stx1b (syntaxin 1B)

Genes annotated directly: confidence 3, Array (15):
Aldoa Cox7b Dao Glud1 Hbb-b1 Hspe1 LOC687780-2 Lrp2 Pgk1 Ppial4d Rpl7a-2 Rpl8 Rplp2 Rps8 Spp2

Genes annotated directly: confidence 1, Array | confidence 0, BodyMap; MIT (30):
Mapk12 Ptgir Prkar1b Coxfa4l2 Gria3 Ache Itgae Slc25a14 Cacna1d Apob Lox Nr2f1 Arc Tgfb3 Map1b Akip1 Chrna7 Pde4a Slc1a3 Ttr Gas7 Gng8 Acvr2b Ptprs Serpina1
Map2 Set Cnrip1 Gnrh1 Prkcb

Genes annotated directly: confidence 1, Array; BodyMap | confidence 0, MIT (8):
Agtr1b Aopep Atp1a2 Bmal1 Ero1b Pkia Slc4a7 Slc6a17

Genes annotated directly: confidence 1, Array; BodyMap | confidence 2, MIT (4):
Gstm1 Gstm2 Arf5 Espn

Genes annotated directly: confidence 1, Array; MIT (6):
Hba-a1, Paxx, Rxrg, F1LME6_RAT, Atp1b2, Sprr1a

Genes annotated directly: confidence 2, MIT (4):
Glmp, Lamtor4, ENSRNOP00000048883, Prelid1

Genes annotated directly: confidence 2, Array | confidence 1, MIT (4):
Alox15, Gnmt, Egr1, Ybx1-ps3

Genes annotated directly: confidence 3, BodyMap | confidence 1, MIT (4):
Adh1c, Akr1c2, H4f16, LOC100360087
